Pathway: Ras family mediated signaling pathway
Species: Rattus norvegicus
Database: Rat Genome Database Pathway Ontology annotations
Description: The Ras family mediated signaling pathways are primarily involved in the regulation of gene expression.
Identifier: PW:0000158
Parent terms: is a Ras superfamily mediated signaling pathway
Child terms with annotated genes: Rheb mediated signaling pathway (1); Ras mediated signaling pathway (4)
Evidence codes: IMP mutant phenotype

Genes annotated directly (1):
- Sos1 (SOS Ras/Rac guanine nucleotide exchange factor 1): IMP PMID:15728722

Further genes annotated to more specific terms (5):
Hmga2 Rheb Erbb2 Ager Tp73
